PD148563
Homo sapiens, Probes & Drugs

Targets (9):
- PHKA2 (phosphorylase kinase regulatory subunit alpha 2): biochemical pActivity 4.9
- RORC (RAR related orphan receptor C): biochemical pActivity 5.82
- AMPC: biochemical pActivity 5.0
- MAPT (microtubule associated protein tau): biochemical pActivity 5.55
- NPC1 (NPC intracellular cholesterol transporter 1): biochemical pActivity 6.5
- TP53 (tumor protein p53): biochemical pActivity 5.2
- RAB9A (RAB9A, member RAS oncogene family): biochemical pActivity 7.0
- CASP1 (caspase 1): biochemical pActivity 4.6
- LEF: biochemical pActivity 4.6
